# positive regulation of synapse pruning

Organism: Drosophila melanogaster
Source: Gene Ontology annotations
Aspect: biological process
Evidence codes: IMP mutant phenotype

Any process that activates or increases the frequency, rate or extent of synapse pruning.

Genes annotated directly (4):
- Rab1 (Rab1): involved in, IMP PMID:29769219
- Sar1 (Secretion-associated Ras-related 1): involved in, IMP PMID:29769219
- Yif1 (Yip1-interacting factor 1): involved in, IMP PMID:29769219
- Yip1d1 (Yip1 domain-containing 1): involved in, IMP PMID:29769219

Identifier: GO:1905808
Synonyms: up regulation of synapse disassembly; up-regulation of synapse disassembly; upregulation of synapse disassembly
Parent terms: is a positive regulation of cellular component organization; is a regulation of synapse pruning
Regulates: positively regulates synapse pruning
